Organism: Homo sapiens
Source: Enrichr library Orphanet Augmented 2021
Set type: genes associated with a disease
Resource: http://www.orphadata.org/

Genes (101):
ABCB10, ABCE1, AGPAT5, ALYREF, API5, ARHGAP11A, BORA, BYSL, C1QBP, C9orf40, CCNA2, CCNE1, CCT4, CCT6A, CCT7, CCT8, CDC23, CDC25A, CDCA5, CDCA8, CENPA, CENPQ, CHAC2, CPOX, CSE1L,
DCLRE1A, DCUN1D5, DLAT, DNA2, DONSON, DSCC1, EIF3B, EPRS1, FEN1, FIGNL1, FUBP3, GART, GEMIN5, GMNN, HASPIN, HMMR, IARS2, IMMT, IMPDH2, INCENP, INTS13, KNSTRN, KPNB1, LMNB2, LRPPRC,
MARS2, MCMBP, METAP1, MINPP1, MRPL19, MTFR2, NCAPD2, NCAPG, NCAPG2, NCAPH, NDC1, NMT1, NOP14, NPM3, NSUN2, NUP205, OIP5, PCNA, PLRG1, POC1A, POP1, PPP1R8, PRPF19, RACGAP1, RAD54B,
RECQL4, RFC5, RRP1B, RRS1, RUMY3, SERBP1, SLBP, SLC25A15, SMC2, SSRP1, STT3B, TAF5, TFDP1, TMPO, TOMM70, TRAIP, TRUB1, TWNK, WDCP, WDHD1, WDR5, XPO1, XPOT, ZNF367, ZW10,
ZWINT

Set: Hereditary coproporphyria ORPHA:79273
